Organism: Homo sapiens
Source: miEAA, GO Annotations indirect mature

microRNAs (3):
- hsa-miR-34a-5p
- hsa-miR-130b-3p
- hsa-miR-335-5p

microRNA set: cerebellar molecular layer formation (GO:0021688)
